microRNA set: mir-103
Species: Sus scrofa
Database: miEAA, miRBase Family precursor

microRNAs (3):
- ssc-mir-103-1
- ssc-mir-103-2
- ssc-mir-107
